Cell type: CD8aa(I) thymocyte, thymus
Species: Homo sapiens
Database: Human Reference Atlas ASCT+B tables
Located in: medulla of thymus
Organ: thymus
References: https://doi.org/10.1126/science.aay3224

Gene markers (10):
CD2, CD27, CD28, CD8A, LCP2, LEF1, NUCB2, PRKCH, PTPN7, TRAC
